embryonic pelvic fin morphogenesis
Danio rerio, ZFIN single-gene phenotypes, by affected structure or process

The process, occurring in the embryo, by which the anatomical structures of the pelvic fin are generated and organized. The pelvic fins are bilaterally paired fins mounted in a ventral-lateral position on most fish. These fins are used primarily for lateral mobility and propulsion.

Identifier: GO:0035119
Parent terms: is a embryonic appendage morphogenesis; is a pelvic fin morphogenesis
Aspect: biological process

Genes whose perturbation gives this phenotype (1):
- tbx4 (T-box transcription factor 4): (arrested) tbx4<mq6/mq6> ZDB-PUB-160220-10
